microRNA set: X Chromosome
Species: Mus musculus
Database: miEAA, miRWalk Organs mature

microRNAs (4):
- mmu-miR-20b-5p
- mmu-miR-92a-3p
- mmu-miR-106a-5p
- mmu-miR-19b-3p
